# fat associated bodies increased WBPhenotype:0001888

Organism: Caenorhabditis elegans
Source: WormEnrichr library RNAi Phenotypes WormBase 2018
Set type: genes associated with a phenotype

Genes (14):
- cst-1 (Serine/threonine-protein kinase cst-1 37kDa subunit)
- cst-2 (Serine/threonine-protein kinase cst-1)
- ech-8 (Enoyl-CoA Hydratase)
- ech-9 (Enoyl-CoA Hydratase)
- F54C9.7 (uncharacterized protein)
- ltah-1.2 (Peptidase M1 leukotriene A4 hydrolase/aminopeptidase C-terminal domain-containing protein)
- lys-7 (Lysozyme-like protein 7)
- lys-8 (LYSozyme)
- pept-1 (Peptide transporter family 1)
- pes-9 (Peptidase M20 dimerization domain-containing protein)
- pmt-1 (Phosphoethanolamine N-methyltransferase 1)
- sams-1 (putative S-adenosylmethionine synthase 1)
- sams-5 (putative S-adenosylmethionine synthase 5)
- sft-4 (Surfeit locus protein 4 homolog)
